Organism: Homo sapiens
Source: Enrichr library Rare Diseases AutoRIF Gene Lists
Set type: genes associated with a disease
Resource: https://amp.pharm.mssm.edu/geneshot/

Genes (43):
ACE, ADM, AGTR2, ATR, BAX, BSG, CA2, CCL11, CCL2, CCL5, CCR3, CD34, CRELD1, CRP, DBP, FAS, FBN1, FGR, FLT1, HAL, HMOX1, HSD11B2, ICAM1, NAV1, NOS3,
OLAH, PAH, PIP, POLE, POMC, PTGS2, PVR, REN, RHO, RHOA, RHOB, RPE, SCD, SCN5A, STOX1, TAT, TNF, VIP

Gene set: Fetal antihypertensive drugs syndrome
